Set: acetylcholine receptor binding
Species: Homo sapiens
Database: Harmonizome dataset GO Molecular Function Annotations 2025
Description: Interacting selectively and non-covalently with an acetylcholine receptor. (Gene Ontology, GO_0033130)
Link: http://amigo.geneontology.org/amigo/term/GO:0033130
Set type: molecular function
Association: gene-molecular function associations from curated gene annotations
Measurement: association by literature curation

Genes (10):
RAPSN, LYNX1, LLGL1, LY6E, SLURP2, PSCA, LY6S, APP, LY6H, NRXN1
